PEAK1 (pseudopodium enriched atypical kinase 1)
Homo sapiens, KEA3, BioGRID 2021 library

Content: binding partners from BioGRID

Interacting proteins (37):
- AARSD1 (alanyl-tRNA synthetase domain containing 1)
- AGR2 (anterior gradient 2, protein disulphide isomerase family member)
- ARHGAP39 (Rho GTPase activating protein 39)
- AURKA (aurora kinase A)
- BBS7 (Bardet-Biedl syndrome 7)
- BIRC3 (baculoviral IAP repeat containing 3)
- CARD8 (caspase recruitment domain family member 8)
- CDH1 (cadherin 1)
- CRK (CRK proto-oncogene, adaptor protein)
- CRKL (CRK like proto-oncogene, adaptor protein)
- DQX1 (DEAQ-box RNA dependent ATPase 1)
- EGLN3 (egl-9 family hypoxia inducible factor 3)
- ESR2 (estrogen receptor 2)
- EZR (ezrin)
- GRB2 (growth factor receptor bound protein 2)
- KIF14 (kinesin family member 14)
- KRAS (KRas proto-oncogene, GTPase)
- LAMP1 (lysosome associated membrane protein 1)
- MTNR1B (melatonin receptor 1B)
- NCK2 (NCK adaptor protein 2)
- PCDHB11 (protocadherin beta 11)
- PPP1CA (protein phosphatase 1 catalytic subunit alpha)
- PPP1CC (protein phosphatase 1 catalytic subunit gamma)
- PPP1R3A (protein phosphatase 1 regulatory subunit 3A)
- PTPRA (protein tyrosine phosphatase receptor type A)
- PTPRK (protein tyrosine phosphatase receptor type K)
- RET (ret proto-oncogene)
- SAMD4B (sterile alpha motif domain containing 4B)
- SH2D2A (SH2 domain containing 2A)
- SHC1 (SHC adaptor protein 1)
- SORT1 (sortilin 1)
- TGOLN2 (trans-golgi network protein 2)
- TOMM20 (translocase of outer mitochondrial membrane 20)
- TOR1AIP1 (torsin 1A interacting protein 1)
- VIRMA (vir like m6A methyltransferase associated)
- VWA5A (von Willebrand factor A domain containing 5A)
- XRCC5 (X-ray repair cross complementing 5)
